Gene list: heart field specification
Species: Homo sapiens
Database: Harmonizome dataset GO Biological Process Annotations
Description: The process that results in the delineation of a specific region of the lateral mesoderm into the area in which the heart will develop. (Gene Ontology, GO_0003128)
Link: http://amigo.geneontology.org/amigo/term/GO:0003128
Set type: biological process
Association: gene-biological process associations from curated gene annotations
Measurement: association by literature curation

Genes (8):
- AXIN2 (axin 2)
- BMP4 (bone morphogenetic protein 4)
- FOXH1 (forkhead box H1)
- ISL1 (ISL LIM homeobox 1)
- MEF2C (myocyte enhancer factor 2C)
- MESP1 (mesoderm posterior bHLH transcription factor 1)
- RBPJ (recombination signal binding protein for immunoglobulin kappa J region)
- SMARCD3 (SWI/SNF related BAF chromatin remodeling complex subunit D3)
